Organism: Homo sapiens
Source: TransmiR v3, ChIP-seq

Level 1: binding at a predicted promoter (430):
hsa-let-7c hsa-mir-1-1 hsa-mir-10392 hsa-mir-10393 hsa-mir-10394 hsa-mir-10395 hsa-mir-10396a hsa-mir-10397 hsa-mir-10398 hsa-mir-10400 hsa-mir-10523 hsa-mir-10526 hsa-mir-106b hsa-mir-11401 hsa-mir-1179 hsa-mir-1180 hsa-mir-1184-1 hsa-mir-1184-2 hsa-mir-1184-3 hsa-mir-1199 hsa-mir-1205 hsa-mir-1206 hsa-mir-1207 hsa-mir-12114 hsa-mir-12115
hsa-mir-12117 hsa-mir-12118 hsa-mir-12119 hsa-mir-12121 hsa-mir-12122 hsa-mir-12127 hsa-mir-12128 hsa-mir-12129 hsa-mir-12130 hsa-mir-12131 hsa-mir-12136 hsa-mir-1225 hsa-mir-1231 hsa-mir-1234 hsa-mir-124-1 hsa-mir-124-3 hsa-mir-1243 hsa-mir-1245a hsa-mir-1245b hsa-mir-1247 hsa-mir-1249 hsa-mir-1252 hsa-mir-1258 hsa-mir-125b-1 hsa-mir-125b-2
hsa-mir-1260b hsa-mir-1265 hsa-mir-128-1 hsa-mir-128-2 hsa-mir-1285-2 hsa-mir-1289-1 hsa-mir-129-1 hsa-mir-1301 hsa-mir-1302-10 hsa-mir-1302-2 hsa-mir-1302-3 hsa-mir-1302-9 hsa-mir-1305 hsa-mir-130b hsa-mir-133a-2 hsa-mir-139 hsa-mir-144 hsa-mir-1469 hsa-mir-146b hsa-mir-1470 hsa-mir-149 hsa-mir-153-1 hsa-mir-1538 hsa-mir-15b hsa-mir-16-2
hsa-mir-181a-2 hsa-mir-181b-2 hsa-mir-181c hsa-mir-181d hsa-mir-1843 hsa-mir-188 hsa-mir-190a hsa-mir-1910 hsa-mir-195 hsa-mir-1972-1 hsa-mir-1972-2 hsa-mir-1976 hsa-mir-211 hsa-mir-2114 hsa-mir-2115 hsa-mir-2117 hsa-mir-218-1 hsa-mir-219a-1 hsa-mir-219a-2 hsa-mir-221 hsa-mir-222 hsa-mir-2278 hsa-mir-2355 hsa-mir-23b hsa-mir-24-1
hsa-mir-2467 hsa-mir-25 hsa-mir-26a-1 hsa-mir-27b hsa-mir-2861 hsa-mir-301b hsa-mir-3074 hsa-mir-30a hsa-mir-3122 hsa-mir-3124 hsa-mir-3132 hsa-mir-3140 hsa-mir-3143 hsa-mir-3148 hsa-mir-3150b hsa-mir-3159 hsa-mir-3169 hsa-mir-3174 hsa-mir-3179-2 hsa-mir-3179-3 hsa-mir-3180-1 hsa-mir-3180-2 hsa-mir-3180-3 hsa-mir-3180-4 hsa-mir-3180-5
hsa-mir-3183 hsa-mir-3184 hsa-mir-3186 hsa-mir-3188 hsa-mir-3190 hsa-mir-3195 hsa-mir-3196 hsa-mir-3198-2 hsa-mir-3200 hsa-mir-3202-1 hsa-mir-3202-2 hsa-mir-320e hsa-mir-335 hsa-mir-337 hsa-mir-339 hsa-mir-33b hsa-mir-342 hsa-mir-3606 hsa-mir-361 hsa-mir-3610 hsa-mir-3619 hsa-mir-362 hsa-mir-3646 hsa-mir-3648-2 hsa-mir-3649
hsa-mir-3650 hsa-mir-3660 hsa-mir-3661 hsa-mir-3664 hsa-mir-3668 hsa-mir-3675 hsa-mir-3678 hsa-mir-3684 hsa-mir-3688-2 hsa-mir-3714 hsa-mir-378h hsa-mir-3907 hsa-mir-3908 hsa-mir-3909 hsa-mir-3912 hsa-mir-3913-1 hsa-mir-3913-2 hsa-mir-3915 hsa-mir-3919 hsa-mir-3921 hsa-mir-3926-2 hsa-mir-3927 hsa-mir-3934 hsa-mir-3945 hsa-mir-3960
hsa-mir-3975 hsa-mir-4252 hsa-mir-4256 hsa-mir-4258 hsa-mir-4259 hsa-mir-4260 hsa-mir-4265 hsa-mir-4270 hsa-mir-4273 hsa-mir-4276 hsa-mir-4279 hsa-mir-4280 hsa-mir-4284 hsa-mir-4289 hsa-mir-4298 hsa-mir-4322 hsa-mir-4420 hsa-mir-4425 hsa-mir-4426 hsa-mir-4429 hsa-mir-4437 hsa-mir-4438 hsa-mir-4439 hsa-mir-4440 hsa-mir-4441
hsa-mir-4442 hsa-mir-4444-1 hsa-mir-4455 hsa-mir-4463 hsa-mir-4465 hsa-mir-4466 hsa-mir-4473 hsa-mir-4474 hsa-mir-4477a hsa-mir-4477b hsa-mir-4484 hsa-mir-4487 hsa-mir-4492 hsa-mir-4496 hsa-mir-4497 hsa-mir-4503 hsa-mir-4505 hsa-mir-4507 hsa-mir-4508 hsa-mir-4513 hsa-mir-4514 hsa-mir-4516 hsa-mir-451a hsa-mir-4521 hsa-mir-4522
hsa-mir-4524a hsa-mir-4530 hsa-mir-4531 hsa-mir-4537 hsa-mir-4538 hsa-mir-4539 hsa-mir-4640 hsa-mir-4641 hsa-mir-4645 hsa-mir-4649 hsa-mir-4650-1 hsa-mir-4650-2 hsa-mir-4659b hsa-mir-466 hsa-mir-4665 hsa-mir-4667 hsa-mir-4669 hsa-mir-4672 hsa-mir-4678 hsa-mir-4680 hsa-mir-4687 hsa-mir-4690 hsa-mir-4691 hsa-mir-4696 hsa-mir-4706
hsa-mir-4708 hsa-mir-4710 hsa-mir-4711 hsa-mir-4726 hsa-mir-4728 hsa-mir-4731 hsa-mir-4732 hsa-mir-4733 hsa-mir-4734 hsa-mir-4736 hsa-mir-4737 hsa-mir-4746 hsa-mir-4753 hsa-mir-4754 hsa-mir-4762 hsa-mir-4767 hsa-mir-4772 hsa-mir-4776-1 hsa-mir-4777 hsa-mir-4787 hsa-mir-4793 hsa-mir-4796 hsa-mir-4797 hsa-mir-4802 hsa-mir-4803
hsa-mir-492 hsa-mir-497 hsa-mir-5008 hsa-mir-500a hsa-mir-500b hsa-mir-501 hsa-mir-5010 hsa-mir-502 hsa-mir-505 hsa-mir-5087 hsa-mir-5092 hsa-mir-5093 hsa-mir-5188 hsa-mir-5191 hsa-mir-5197 hsa-mir-532 hsa-mir-548a-2 hsa-mir-548ak hsa-mir-548at hsa-mir-548au hsa-mir-548bb hsa-mir-548f-3 hsa-mir-548f-5 hsa-mir-548h-2 hsa-mir-548o
hsa-mir-548t hsa-mir-548u hsa-mir-548z hsa-mir-554 hsa-mir-5584 hsa-mir-5589 hsa-mir-563 hsa-mir-564 hsa-mir-568 hsa-mir-5683 hsa-mir-5684 hsa-mir-5692c-2 hsa-mir-5693 hsa-mir-5696 hsa-mir-5698 hsa-mir-5700 hsa-mir-5703 hsa-mir-5705 hsa-mir-571 hsa-mir-572 hsa-mir-578 hsa-mir-5787 hsa-mir-583 hsa-mir-584 hsa-mir-587
hsa-mir-603 hsa-mir-604 hsa-mir-6071 hsa-mir-6073 hsa-mir-6077 hsa-mir-6078 hsa-mir-6080 hsa-mir-6081 hsa-mir-6089-1 hsa-mir-6090 hsa-mir-610 hsa-mir-6129 hsa-mir-6132 hsa-mir-616 hsa-mir-626 hsa-mir-629 hsa-mir-644a hsa-mir-649 hsa-mir-6499 hsa-mir-650 hsa-mir-6501 hsa-mir-6504 hsa-mir-6510 hsa-mir-6511a-2 hsa-mir-6515
hsa-mir-6529 hsa-mir-659 hsa-mir-660 hsa-mir-661 hsa-mir-665 hsa-mir-6716 hsa-mir-6717 hsa-mir-6721 hsa-mir-6724-3 hsa-mir-6730 hsa-mir-6737 hsa-mir-6744 hsa-mir-675 hsa-mir-6752 hsa-mir-6756 hsa-mir-6757 hsa-mir-6764 hsa-mir-6769b hsa-mir-6770-2 hsa-mir-6774 hsa-mir-6777 hsa-mir-6780b hsa-mir-6782 hsa-mir-6784 hsa-mir-6792
hsa-mir-6796 hsa-mir-6809 hsa-mir-6814 hsa-mir-6815 hsa-mir-6823 hsa-mir-6828 hsa-mir-6829 hsa-mir-6835 hsa-mir-6843 hsa-mir-6859-2 hsa-mir-6859-4 hsa-mir-6862-2 hsa-mir-6863 hsa-mir-6868 hsa-mir-6872 hsa-mir-6880 hsa-mir-6883 hsa-mir-6886 hsa-mir-6887 hsa-mir-6888 hsa-mir-7-2 hsa-mir-7-3 hsa-mir-7112 hsa-mir-7113 hsa-mir-7155
hsa-mir-7156 hsa-mir-7159 hsa-mir-7160 hsa-mir-7162 hsa-mir-718 hsa-mir-759 hsa-mir-760 hsa-mir-7702 hsa-mir-7703 hsa-mir-7706 hsa-mir-7844 hsa-mir-7845 hsa-mir-7846 hsa-mir-7849 hsa-mir-7850 hsa-mir-7852 hsa-mir-7854 hsa-mir-7973-2 hsa-mir-8065 hsa-mir-8067 hsa-mir-8082 hsa-mir-8089 hsa-mir-874 hsa-mir-93 hsa-mir-938
hsa-mir-9898 hsa-mir-9903 hsa-mir-9983 hsa-mir-9986 hsa-mir-99a

Level 2: binding at a promoter supported by high-throughput data (576):
hsa-let-7a-1, hsa-let-7a-2, hsa-let-7a-3, hsa-let-7b, hsa-let-7d, hsa-let-7f-1, hsa-let-7g, hsa-let-7i, hsa-mir-100, hsa-mir-101-1, hsa-mir-101-2, hsa-mir-103a-1, hsa-mir-103a-2, hsa-mir-107, hsa-mir-1182, hsa-mir-1183, hsa-mir-1200, hsa-mir-1204, hsa-mir-1226, hsa-mir-1227, hsa-mir-1229, hsa-mir-1233-1, hsa-mir-1233-2, hsa-mir-1236, hsa-mir-1237,
hsa-mir-1238, hsa-mir-1244-1, hsa-mir-1248, hsa-mir-1255a, hsa-mir-1255b-2, hsa-mir-126, hsa-mir-1266, hsa-mir-1273c, hsa-mir-1273d, hsa-mir-1273h, hsa-mir-1278, hsa-mir-1281, hsa-mir-1284, hsa-mir-1285-1, hsa-mir-1287, hsa-mir-1288, hsa-mir-1290, hsa-mir-1291, hsa-mir-1292, hsa-mir-1293, hsa-mir-1294, hsa-mir-1296, hsa-mir-1302-11, hsa-mir-1302-4, hsa-mir-1302-5,
hsa-mir-1303, hsa-mir-1306, hsa-mir-1307, hsa-mir-130a, hsa-mir-1322, hsa-mir-140, hsa-mir-142, hsa-mir-143, hsa-mir-145, hsa-mir-146a, hsa-mir-150, hsa-mir-151a, hsa-mir-1537, hsa-mir-1539, hsa-mir-15a, hsa-mir-16-1, hsa-mir-17, hsa-mir-1825, hsa-mir-185, hsa-mir-186, hsa-mir-18a, hsa-mir-1908, hsa-mir-1909, hsa-mir-191, hsa-mir-1913,
hsa-mir-1914, hsa-mir-1915, hsa-mir-193a, hsa-mir-194-1, hsa-mir-199a-1, hsa-mir-199a-2, hsa-mir-199b, hsa-mir-19a, hsa-mir-19b-1, hsa-mir-200a, hsa-mir-200b, hsa-mir-20a, hsa-mir-21, hsa-mir-210, hsa-mir-214, hsa-mir-215, hsa-mir-218-2, hsa-mir-22, hsa-mir-223, hsa-mir-23a, hsa-mir-24-2, hsa-mir-26b, hsa-mir-27a, hsa-mir-28, hsa-mir-2909,
hsa-mir-29b-2, hsa-mir-29c, hsa-mir-301a, hsa-mir-3064, hsa-mir-30b, hsa-mir-30c-1, hsa-mir-30d, hsa-mir-30e, hsa-mir-3115, hsa-mir-3117, hsa-mir-3120, hsa-mir-3121, hsa-mir-3125, hsa-mir-3127, hsa-mir-3128, hsa-mir-3130-2, hsa-mir-3133, hsa-mir-3134, hsa-mir-3137, hsa-mir-3138, hsa-mir-3142, hsa-mir-3146, hsa-mir-3150a, hsa-mir-3151, hsa-mir-3152,
hsa-mir-3153, hsa-mir-3154, hsa-mir-3155a, hsa-mir-3157, hsa-mir-3158-1, hsa-mir-3162, hsa-mir-3163, hsa-mir-3164, hsa-mir-3165, hsa-mir-3173, hsa-mir-3176, hsa-mir-3177, hsa-mir-3179-1, hsa-mir-3179-4, hsa-mir-3181, hsa-mir-3192, hsa-mir-3193, hsa-mir-3194, hsa-mir-3198-1, hsa-mir-3199-2, hsa-mir-32, hsa-mir-320a, hsa-mir-320b-2, hsa-mir-324, hsa-mir-326,
hsa-mir-33a, hsa-mir-340, hsa-mir-345, hsa-mir-3605, hsa-mir-3607, hsa-mir-3609, hsa-mir-3611, hsa-mir-3613, hsa-mir-3614, hsa-mir-3615, hsa-mir-3618, hsa-mir-3620, hsa-mir-3651, hsa-mir-3652, hsa-mir-3654, hsa-mir-3655, hsa-mir-3657, hsa-mir-3658, hsa-mir-365b, hsa-mir-3671, hsa-mir-3677, hsa-mir-3679, hsa-mir-3680-1, hsa-mir-3680-2, hsa-mir-3686,
hsa-mir-3691, hsa-mir-3692, hsa-mir-375, hsa-mir-378a, hsa-mir-378d-2, hsa-mir-378e, hsa-mir-3910-2, hsa-mir-3917, hsa-mir-3922, hsa-mir-3926-1, hsa-mir-3936, hsa-mir-3939, hsa-mir-3940, hsa-mir-3941, hsa-mir-3942, hsa-mir-3944, hsa-mir-3978, hsa-mir-423, hsa-mir-424, hsa-mir-425, hsa-mir-4257, hsa-mir-4263, hsa-mir-4285, hsa-mir-429, hsa-mir-4292,
hsa-mir-4295, hsa-mir-4296, hsa-mir-4304, hsa-mir-4306, hsa-mir-4307, hsa-mir-4310, hsa-mir-4312, hsa-mir-4315-1, hsa-mir-4315-2, hsa-mir-4320, hsa-mir-4323, hsa-mir-4326, hsa-mir-4422, hsa-mir-4434, hsa-mir-4435-1, hsa-mir-4435-2, hsa-mir-4436b-1, hsa-mir-4436b-2, hsa-mir-4448, hsa-mir-4449, hsa-mir-4451, hsa-mir-4457, hsa-mir-4458, hsa-mir-4459, hsa-mir-4461,
hsa-mir-4467, hsa-mir-4469, hsa-mir-4470, hsa-mir-4476, hsa-mir-4479, hsa-mir-4480, hsa-mir-4485, hsa-mir-4489, hsa-mir-4498, hsa-mir-4499, hsa-mir-4506, hsa-mir-450a-1, hsa-mir-450a-2, hsa-mir-450b, hsa-mir-4511, hsa-mir-4512, hsa-mir-4515, hsa-mir-4517, hsa-mir-4518, hsa-mir-4519, hsa-mir-4523, hsa-mir-4525, hsa-mir-4526, hsa-mir-454, hsa-mir-4540,
hsa-mir-4632, hsa-mir-4633, hsa-mir-4635, hsa-mir-4638, hsa-mir-4639, hsa-mir-4644, hsa-mir-4647, hsa-mir-4648, hsa-mir-4651, hsa-mir-4655, hsa-mir-4657, hsa-mir-4658, hsa-mir-4659a, hsa-mir-4663, hsa-mir-4668, hsa-mir-4676, hsa-mir-4677, hsa-mir-4681, hsa-mir-4684, hsa-mir-4685, hsa-mir-4688, hsa-mir-4695, hsa-mir-4700, hsa-mir-4714, hsa-mir-4720,
hsa-mir-4721, hsa-mir-4722, hsa-mir-4723, hsa-mir-4725, hsa-mir-4727, hsa-mir-4729, hsa-mir-4730, hsa-mir-4738, hsa-mir-4741, hsa-mir-4742, hsa-mir-4744, hsa-mir-4745, hsa-mir-4747, hsa-mir-4748, hsa-mir-4749, hsa-mir-4751, hsa-mir-4755, hsa-mir-4758, hsa-mir-4761, hsa-mir-4763, hsa-mir-4765, hsa-mir-4769, hsa-mir-4771-2, hsa-mir-4773-1, hsa-mir-4774,
hsa-mir-4779, hsa-mir-4781, hsa-mir-4782, hsa-mir-4784, hsa-mir-4786, hsa-mir-4799, hsa-mir-4800, hsa-mir-4804, hsa-mir-484, hsa-mir-486-1, hsa-mir-491, hsa-mir-4999, hsa-mir-499a, hsa-mir-5000, hsa-mir-5001, hsa-mir-5006, hsa-mir-5009, hsa-mir-503, hsa-mir-5047, hsa-mir-5088, hsa-mir-5089, hsa-mir-5090, hsa-mir-5091, hsa-mir-5094, hsa-mir-5096,
hsa-mir-5190, hsa-mir-5192, hsa-mir-5194, hsa-mir-542, hsa-mir-544b, hsa-mir-548a-3, hsa-mir-548aa-2, hsa-mir-548ac, hsa-mir-548al, hsa-mir-548aq, hsa-mir-548ar, hsa-mir-548as, hsa-mir-548aw, hsa-mir-548b, hsa-mir-548c, hsa-mir-548d-1, hsa-mir-548e, hsa-mir-548j, hsa-mir-548k, hsa-mir-548o-2, hsa-mir-548s, hsa-mir-548v, hsa-mir-550a-1, hsa-mir-550a-2, hsa-mir-550a-3,
hsa-mir-551a, hsa-mir-555, hsa-mir-558, hsa-mir-5581, hsa-mir-5582, hsa-mir-5587, hsa-mir-559, hsa-mir-562, hsa-mir-566, hsa-mir-569, hsa-mir-5690, hsa-mir-5692b, hsa-mir-5695, hsa-mir-5697, hsa-mir-5702, hsa-mir-5706, hsa-mir-576, hsa-mir-579, hsa-mir-580, hsa-mir-581, hsa-mir-582, hsa-mir-585, hsa-mir-586, hsa-mir-589, hsa-mir-590,
hsa-mir-591, hsa-mir-593, hsa-mir-597, hsa-mir-600, hsa-mir-601, hsa-mir-607, hsa-mir-6070, hsa-mir-6075, hsa-mir-6079, hsa-mir-6084, hsa-mir-612, hsa-mir-6124, hsa-mir-6125, hsa-mir-613, hsa-mir-6133, hsa-mir-614, hsa-mir-619, hsa-mir-620, hsa-mir-621, hsa-mir-623, hsa-mir-624, hsa-mir-625, hsa-mir-628, hsa-mir-630, hsa-mir-632,
hsa-mir-636, hsa-mir-637, hsa-mir-638, hsa-mir-639, hsa-mir-640, hsa-mir-641, hsa-mir-647, hsa-mir-648, hsa-mir-6502, hsa-mir-6505, hsa-mir-6506, hsa-mir-6508, hsa-mir-6509, hsa-mir-6511a-1, hsa-mir-6511b-1, hsa-mir-6511b-2, hsa-mir-6512, hsa-mir-6513, hsa-mir-6514, hsa-mir-6516, hsa-mir-652, hsa-mir-658, hsa-mir-664a, hsa-mir-664b, hsa-mir-671,
hsa-mir-6719, hsa-mir-6723, hsa-mir-6726, hsa-mir-6727, hsa-mir-6728, hsa-mir-6732, hsa-mir-6734, hsa-mir-6735, hsa-mir-6738, hsa-mir-6739, hsa-mir-6740, hsa-mir-6741, hsa-mir-6742, hsa-mir-6743, hsa-mir-6745, hsa-mir-6747, hsa-mir-6748, hsa-mir-6749, hsa-mir-6750, hsa-mir-6753, hsa-mir-6754, hsa-mir-6755, hsa-mir-6758, hsa-mir-6759, hsa-mir-6762,
hsa-mir-6763, hsa-mir-6766, hsa-mir-6767, hsa-mir-6768, hsa-mir-6769a, hsa-mir-6770-1, hsa-mir-6770-3, hsa-mir-6771, hsa-mir-6772, hsa-mir-6775, hsa-mir-6776, hsa-mir-6778, hsa-mir-6779, hsa-mir-6780a, hsa-mir-6781, hsa-mir-6783, hsa-mir-6785, hsa-mir-6786, hsa-mir-6787, hsa-mir-6789, hsa-mir-6791, hsa-mir-6793, hsa-mir-6797, hsa-mir-6799, hsa-mir-6801,
hsa-mir-6802, hsa-mir-6803, hsa-mir-6804, hsa-mir-6805, hsa-mir-6806, hsa-mir-6807, hsa-mir-6808, hsa-mir-6810, hsa-mir-6813, hsa-mir-6816, hsa-mir-6818, hsa-mir-6819, hsa-mir-6821, hsa-mir-6822, hsa-mir-6825, hsa-mir-6827, hsa-mir-6831, hsa-mir-6832, hsa-mir-6833, hsa-mir-6836, hsa-mir-6837, hsa-mir-6838, hsa-mir-6840, hsa-mir-6844, hsa-mir-6845,
hsa-mir-6847, hsa-mir-6848, hsa-mir-6849, hsa-mir-6850, hsa-mir-6852, hsa-mir-6853, hsa-mir-6855, hsa-mir-6856, hsa-mir-6859-1, hsa-mir-6859-3, hsa-mir-6861, hsa-mir-6862-1, hsa-mir-6864, hsa-mir-6865, hsa-mir-6866, hsa-mir-6869, hsa-mir-6870, hsa-mir-6871, hsa-mir-6874, hsa-mir-6876, hsa-mir-6877, hsa-mir-6878, hsa-mir-6879, hsa-mir-6881, hsa-mir-6882,
hsa-mir-6884, hsa-mir-6889, hsa-mir-6892, hsa-mir-6893, hsa-mir-6894, hsa-mir-6895, hsa-mir-7-1, hsa-mir-7106, hsa-mir-7107, hsa-mir-7108, hsa-mir-7109, hsa-mir-711, hsa-mir-7110, hsa-mir-7111, hsa-mir-7114, hsa-mir-7150, hsa-mir-7161, hsa-mir-744, hsa-mir-761, hsa-mir-762, hsa-mir-765, hsa-mir-769, hsa-mir-7705, hsa-mir-7843, hsa-mir-7847,
hsa-mir-7848, hsa-mir-7974, hsa-mir-7976, hsa-mir-8055, hsa-mir-8057, hsa-mir-8064, hsa-mir-8066, hsa-mir-8072, hsa-mir-8075, hsa-mir-8077, hsa-mir-8085, hsa-mir-8086, hsa-mir-877, hsa-mir-922, hsa-mir-92a-1, hsa-mir-92b, hsa-mir-937, hsa-mir-939, hsa-mir-940, hsa-mir-941-1, hsa-mir-941-2, hsa-mir-941-3, hsa-mir-941-4, hsa-mir-941-5, hsa-mir-943,
hsa-mir-95

Transcription factor: TCF12 (transcription factor 12)
